Phenotype: Bilateral trilobed lung
Species: Homo sapiens
Database: Human Phenotype Ontology gene annotations
Description: Both lungs have three lobes. Normally, the left lung has two lobes, whereas the right lung has three lobes.
Identifier: HP:0011861
Synonyms: Bilateral trilobed lungs
Parent terms: is a Abnormal lung lobation

Genes with this phenotype in their diseases (4):
- CIROZ (ciliated left-right organizer protein containing ZP-N domains): visceral heterotaxy 14 (OMIM:621080, 1/17)
- CHUK (component of inhibitor of nuclear factor kappa B kinase complex): cocoon syndrome (OMIM:613630, 1/2)
- ZIC3 (Zic family zinc finger 3): heterotaxy, visceral, 1, X-linked (OMIM:306955, 1/2)
- NODAL (nodal growth differentiation factor): heterotaxy, visceral, 5, autosomal (OMIM:270100, 1/14)
